abnormal mitotic spindle assembly
Schizosaccharomyces pombe, PomBase single-locus phenotype annotations

A cellular process phenotype in which assembly of the mitotic spindle is abnormal. Spindle assembly is the aggregation, arrangement and bonding together of a set of components to form the spindle.

Identifier: FYPO:0000177
Synonyms: abnormal bipolar spindle formation; abnormal mitotic spindle assembly during vegetative growth; abnormal spindle assembly during vegetative growth
Parent terms: is a abnormal spindle assembly; is a abnormal microtubule cytoskeleton organization during vegetative growth; is a abnormal mitotic cell cycle process
Child terms with annotated genes: abolished mitotic spindle assembly (5); abnormal mitotic spindle midzone assembly (3); delayed onset of mitotic spindle assembly (3)

Genes whose perturbation gives this phenotype (9):
- pim1 (RCC1 family Ran GEF): pim1-46 (unknown, Not assayed or wild type, microscopy) PMID:1855255; pim1-F201S (amino_acid_mutation, Not assayed or wild type, microscopy) PMID:17476213
- mor2 (morphogenesis protein Mor2): mor2-786 (nucleotide_mutation, Not assayed or wild type, microscopy) PMID:38442865
- moe1 (translation initiation factor eIF3d): moe1delta (deletion, microscopy) PMID:9892665
- mal3 (microtubule-binding protein Mal3): mal3+ (wild_type, Overexpression, microscopy) PMID:32441227
- alp4 (gamma tubulin complex GCP2 subunit Alp4): NLS-alp4-C(566-784) (fusion_or_chimera, Overexpression, microscopy) PMID:16611237
- tts1 (tetra-spanning protein 1): tts1delta (deletion, microscopy) PMID:25103238
- fzo1 (dynamin-like GTPase fzo1): fzo1delta (deletion, microscopy) PMID:33125111
- alp7 (kinetochore-associated protein Alp7): alp7-5A-b (amino_acid_mutation, Not assayed or wild type, microscopy) PMID:24937146; alp7-738 (unknown, Not assayed or wild type, microscopy) PMID:14742702
- dis1 (TOG/XMAP215 microtubule plus end tracking polymerase Dis1): dis1+ (wild_type, Overexpression, cell growth assay) PMID:9078390; dis1-288 (unknown, Not assayed or wild type, microscopy) PMID:3409871

Further genes annotated to more specific terms (9):
csi1, csi2, cut7, dma1, mis19, nda3, plo1, sad1, tbf1
